sensory perception of sound
Xenopus laevis, Gene Ontology annotations

The series of events required for an organism to receive an auditory stimulus, convert it to a molecular signal, and recognize and characterize the signal. Sonic stimuli are detected in the form of vibrations and are processed to form a sound.

Identifier: GO:0007605
Synonyms: hearing; perception of sound
Parent terms: is a sensory perception of mechanical stimulus
Aspect: biological process
Evidence codes: IEA electronic annotation; ISO sequence orthology

Genes annotated directly (1):
- fzd4.S (frizzled class receptor 4 S homeolog): acts upstream of or within, ISO PMID:11044615

Genes annotated directly: acts upstream of or within, IEA (21):
- ush1g.L (Usher syndrome 1G (autosomal recessive) L homeolog)
- grxcr2.L (glutaredoxin, cysteine rich 2 L homeolog)
- ush1g.S (Usher syndrome 1G (autosomal recessive) S homeolog)
- grxcr1.S (glutaredoxin, cysteine rich 1 S homeolog)
- cdc14a.L (cell division cycle 14A L homeolog)
- myo3a.L (myosin IIIA L homeolog)
- tecta.S (tectorin alpha gene 1 S homeolog)
- cdc14b.L (cell division cycle 14B L homeolog)
- clrn2.S (clarin 2 S homeolog)
- clrn3.L (clarin 3 L homeolog)
- clrn1.S (clarin 1 S homeolog)
- myo7a.L (myosin 7a L homeolog)
- ush1c.S (USH1 protein network component harmonin S homeolog)
- cdc14a.S (cell division cycle 14A S homeolog)
- grxcr1.L (glutaredoxin, cysteine rich 1 L homeolog)
- cdc14b.S (cell division cycle 14B S homeolog)
- otos.L (otospiralin L homeolog)
- clrn1.L (clarin 1 L homeolog)
- clrn2.L (clarin 2 L homeolog)
- tecta.L (tectorin alpha gene 1 L homeolog)
- otos.S (otospiralin S homeolog)
